CONBERCEPT
Homo sapiens, DGIdb

Targets (5):
- PGF (placental growth factor): inhibitor; ChEMBL
- VEGFA (vascular endothelial growth factor A): inhibitor; ChEMBL
- VEGFC (vascular endothelial growth factor C): inhibitor; ChEMBL
- KDR (kinase insert domain receptor): TTD
- VEGFB (vascular endothelial growth factor B): inhibitor; ChEMBL
